Organism: Canis lupus familiaris
Source: Gene Ontology annotations
Aspect: molecular function
Evidence codes: IEA electronic annotation; ISS sequence or structural similarity

Genes annotated directly (2):
- FMO1 (flavin containing dimethylaniline monoxygenase 1): enables, ISS; IEA
- FMO3 (flavin containing dimethylaniline monoxygenase 3): enables, ISS; IEA

GO term: hypotaurine monooxygenase activity
Catalysis of the reaction: H+ + hypotaurine + NADPH + O2 = H2O + NADP+ + taurine.
Identifier: GO:0047822
Synonyms: hypotaurine dehydrogenase activity
Parent terms: is a oxidoreductase activity, acting on paired donors, with incorporation or reduction of molecular oxygen, NAD(P)H as one donor, and incorporation of one atom of oxygen
